Organism: Homo sapiens
Source: Harmonizome dataset GDSC Cell Line Gene Expression Profiles
Set type: cell line
Association: gene-cell line associations by differential expression of gene across cell lines
Measurement: gene expression by microarray

High expression (76):
CNMD AASS SLC25A21 PAK1IP1 EPHB2 PPP6C TTC31 YWHAE RPL10L PDCD2 PRPF4 CCL2 MFAP2 TP53 TRIM45 PSMC2 CRK LRRC47 AAAS TSPAN2 METTL3 EIF4A1 MAGEB1 SPANXC TTK
HEATR1 SUPT16H RBM28 PHACTR4 WDR4 WDR46 IPPK OR2B6 SKIC2 NSUN5 TNFRSF9 CCDC40 KCNJ15 CHRNA9 PRIM2 EYA4 DPM2 WBP11 FUBP3 DMRT1 TNPO3 NDN PCYT1B CCNB1 CDC25C
DLGAP5 HOXA2 SREK1 ARPP19 ARF3 CPSF6 ANGPTL2 LYPLA2 PSMC1 DNAJC2 ATXN1 ELAC2 TIE1 ABCF1 EHMT2 TCOF1 LANCL2 RFC2 CDK11B DIRAS3 RDH16 NOC2L SS18 MAGEC1 SERBP1
THRAP3

Low expression (67):
PTPA, FOCAD, CTRL, LILRB2, SGPP1, PIGN, ZNF263, TSC22D4, ZNF280A, NPEPPS, RORC, MDM2, FAM149B1, POU2F3, AMELX, ARHGEF26, MRPL46, PCDHGA9, RECK, ALG5, EIF2AK2, ZNF639, GLP1R, BMPER, MBTPS2,
IL21, CBR4, PPM1D, GNAT3, SLC7A4, CAPN6, PGRMC2, PMFBP1, GFM1, IGLC1, DNASE1L3, TRIM48, CYP4F3, AIRE, KLHL9, SERPINB4, CLEC7A, DPP4, ICOS, ENTPD3, FXYD2, SLC35B1, OVGP1, CYLC2, MYRIP,
OTUD4, SNX5, SRD5A1, PIWIL2, ELAVL2, CLPS, TRAK1, PPA2, ZNF12, CFHR4, KLRK1, MPPED1, UBE2A, ZNF460, SEC11A, ZMYM5, TRIM46

Gene list: Daoy
The Daoy cell line was established in 1985 by P. F Jacobsen of the Royal Perth Hospital in Western Australia. The line was derived from biopsy material taken from a tumor in the posterior fossa of a 4 year old boy. (Experimental Factor Ontology, EFO_0005698)
